Organism: Homo sapiens
Source: GenCC gene-disease validity submissions

Genes (4):
- PRSS8 (serine protease 8): moderate (autosomal recessive, PanelApp Australia) PMID:36715754
- KRT1 (keratin 1): strong (autosomal dominant, PanelApp Australia) PMID:7511022 PMID:11286630
- UGCG (UDP-glucose ceramide glucosyltransferase): limited (autosomal recessive, Ambry Genetics)
- KRT10 (keratin 10): strong (autosomal dominant, PanelApp Australia) PMID:16505000 PMID:18219278

Disease: ichthyosis
Identifier: MONDO:0019269
